Organism: Xenopus tropicalis
Source: Alliance of Genome Resources disease annotations
Evidence codes: IEA electronic annotation

Associated genes (1):
- xrcc2 (DNA repair protein XRCC2-like): implicated via orthology, IEA based on XRCC2 (Hsa)

Disease: spermatogenic failure 50
A spermatogenic failure that is characterized by azoospermia resulting from meiotic arrest at prophase I that has material basis in homozygous or compound heterozygous mutation in the XRCC2 gene on chromosome 7q36.1.
Identifier: DOID:0112272
Synonyms: SPGF50
Parent terms: is a autosomal recessive disease; is a spermatogenic failure; is a azoospermia
